Organism: Homo sapiens
Source: ChEA3 tissue library, lymphatic
Content: genes co-expressed with the factor in samples of this tissue

Co-expressed genes (300):
PCDHGA8, RP11-313J2.1, PCDHGA6, SANBR, ZNF826P, PCDHGA5, ZNF329, RP11-12A2.1, MRPL49P2, ZNF440, PAWR, HMGB1P21, RP11-722G7.1, ZNF737, PCDHGA7, STRBP, ZMYND8, SMC6, ZNF546, HSD17B2, RP11-537E18.1, GRAMD1C, ADAMTS6, RPP14, THAP12P7,
DNAAF1, ARL5A, RP11-460N11.2, ICE2, ZNF726, H2AC18, HSD11B1L, TMEM192, SPAG9, PEX13, SLC60A2, GTF2IRD1, RP11-79J24.1, GLRA3, HNRNPA1P2, ZNF260, MTFMT, TDRD15, ANKRD36BP2, ONECUT3, ZNF678, ZNF587P1, AC010086.1, TOR1AIP2, IGKV2D-26,
TTI2, PRKCE, FGD5P1, ZNF268, FMO6P, CHL1, RPL32P1, SPIRE2, ZNF730, ATP6V0A2, CTB-159G17.3, RP11-447G11.1, ZNF492, ZNF253, QRSL1, PTP4A1P3, OPA3, FBXL2, SYT17, GCNT2, GGCX, ZNF681, KIN, DENND2C, PEX26,
ZNF418, ZNF91, RPL41P1, UBXN2A, HMGN1P8, RP11-52B19.1, AP005901.1, EXOSC6, CHML, AC008810.1, AL135745.1, GFOD2, RALGPS2, GLYATL1B, RPL7P7, FOXL2NB, AC009060.1, KTN1, CYP3A5, RILPL1, PTPN2P1, SKIL, FUT2, RP11-644F5.10, VSNL1,
SETP21, OPN3, CTB-167G5.6, ANKRD26P3, OSBPL10, DDX19A, RP11-746P2.3, SCX, ZNF860, EFCAB5, PPP1R26, KCNG2, RP11-161H23.10, GPALPP1, ZDHHC23, IGKV2-26, CA5A, ZNF714, RP11-400K9.2, NUTF2P8, POLR1G, ZNF254, RPL21P32, PAQR3, SPINK9,
CRCP, CDH17, CACNG8, ZNF66, ZNF660, TRAPPC5, MAB21L2, FITM2, ZNF844, HNRNPA1P40, GOLGA3, VWCE, PCDHGA9, DHTKD1, STKLD1, ZNF610, TMSB4XP6, CYP2AB1P, ZNF793, DIRAS2, LRP6, MEIKIN, MAB21L3, C2CD3, SOWAHC,
ARL10, MPV17L, RP11-384B12.3, VN1R42P, MFN1, RP3-365I19.2, ZNF738, PGCKA1, MIA2, TCTN1, HSPD1P1, SNX25, TPGS1, POU5F1, SLC28A2, DDX50P1, NINL, BNIP3P4, ANKS3, RP11-449H3.2, AC004019.10, NAA25, SOX21, RB1CC1, PGM2L1,
KIAA0586, RPLP0P2, ZNF570, NPY6RP, AC074141.3, ZNF594, CCDC122, TRIM16L, SPATS2, IFT20, FBXO22, RP11-62E14.2, CLMB, RPL17P40, CRPPA, TRAK1, KCNJ6, DRC8, AC005281.1, AL136097.1, RPS20P22, ZNF846, ARL14, GATC, XXBAC-BCX105G6.12,
ZNF626, DENND5B, RPL21P23, ZNF616, TAS2R30, CTD-2542C24.3, CATSPERB, RPL21P65, ZNF157, ANKRD61, AC008686.1, CSPG4P12, ZNF285, BNIP3P17, ZNF790, RP11-473P24.2, CTB-78O21.1, SLC18B1, RP11-503N18.5, RAP1AP, KANK1, CTD-2245F17.3, CTC-539A10.7, ANKRD53, SYBU,
ZNF695, RPL29P25, SPMIP5, H1-4, CELSR1, DNAJC10, KRT80, BNIP3P41, AC009541.1, TP53BP1, UGT8, WHAMMP2, SNX29P1, HYKK, CDK14, LRRC57, KCNMB3, UTP20, RP11-287J9.1, PGAM5, BNIP3P37, IRGQ, STX7, SAG, CTB-179I1.1,
RP5-1092L12.2, GLRX5, ESCO1, ZNF124, ZNF432, PCDHGB2, VSIG1, TPR, FOXQ1, DHX32, BCL11A, XPNPEP3, PBX2P1, AASS, HS2ST1, ARHGAP24, RP11-77H9.1, PBRM1, RIPPLY3, FRG2, RGS17P1, RP5-1000K24.2, CTD-2375G15.1, ZNF727, KYAT1,
KRABD5, RUFY3, SKIDA1, ZNF8, STAP2, XRCC2, ZYG11B, RP11-209M4.1, GS1-21A4.2, ARMC10, MAFK, PDE6A, MCM8, LIPG, RPS6KL1, GPLD1, P3H1, IL7, RP11-820K3.2, BBIP1, UVRAG, PSG5, PTP4A2P2, RP11-368J21.4, METTL2B

Transcription factor: ZNF69 (zinc finger protein 69)
